microRNA set: mesonephric tubule formation
Species: Homo sapiens
Database: miEAA, miRPathDB GO Biological process mature

microRNAs (5):
- hsa-miR-203a-3p
- hsa-miR-153-3p
- hsa-miR-3129-3p
- hsa-miR-200c-3p
- hsa-miR-6740-5p
